# Peg10

Organism: Mus musculus
Source: miEAA, miRTarBase mature

microRNAs (5):
mmu-miR-743b-3p, mmu-miR-3069-5p, mmu-miR-743a-3p, mmu-miR-5134-5p, mmu-miR-3572-3p
